Organism: Homo sapiens
Source: ChEA3 tissue library, lung
Content: genes co-expressed with the factor in samples of this tissue

Co-expressed genes (300):
LZTS1, DPYSL5, POU2AF2, KCNH2, CPLX3, AC152010.1, RCOR2, SCRT2, ADGRB2, SOBP, OGDHL, NCAM1, HMX2, CRMP1, SYNDIG1, OLIG1, RP1-302G2.5, PRAME, IGSF21, KCNJ4, SEPTIN3, KCNA2, B4GALNT4, HMX3, COL11A2,
RGS13, GNG13, HEPACAM2, MTCO2P12, HOXC4, NYAP1, FEZF1, PDZD4, MACROH2A2, PSD2, MYT1, CDK5R2, MTCL2, HTR3E, PLEKHG5, GPC2, POU2F3, SH2D6, RP11-635O16.1, FNDC5, GRM2, SEMA6C, ZFTA, AZGP1P1, BRSK1,
DRD2, MYBPC2, TUBB2B, PIMREG, CTNNA2, CHAT, HS6ST3, EMILIN3, OR14A16, XKR7, IGKV2OR2-10, KCNC1, HPCA, NEO1, MEX3A, TRPM5, KIF1A, POU4F1, OLIG2, DEFA6, PDSS2, TMEM151B, CCDC92B, COL9A3, ANO7,
MAPK8IP1, MARCKSL1, ZNF618, FAM171A1, BRSK2, RP4-604G5.3, PIP4K2B, NHLH1, LINGO1, TNNI1, SRPK3, RASD2, RSPO4, SLIT1, SPSB4, DPYSL3, GJC3, CBFA2T2, UBE2QL1, CDH22, CNP, AASDHPPT, KLHDC8A, DLG4, RP11-834C11.12,
NXPH4, MPP2, LRRC14B, GPR161, STMN3, NOXO1, TUB, ZMIZ1, HOXC5, ACTL6B, ADD2, ARHGAP20, HOXC9, ADORA1, IL17RB, ESPN, AVIL, NKAIN1, TCAF1, LRP3, AC245015.1, PGBD4P5, CRHR1, SALL2, PDE2A,
TFDP1, APLP1, HES6, BMX, SV2A, CNR1, CDC25B, SMO, ASCL2, AC240274.1, HOXA2, RBFOX1, TMPRSS5, RTL5, CORO2B, GNAI1, SLC18A3, FAM171A2, DCLK2, RIMBP2, RTL6, POU2AF3, RHBDL3, DSCAML1, RP11-1109M24.7,
KCNQ4, RAB39A, TMEFF1, DTX3, CACNA2D1, HERC2, CNIH2, FAM168A, INA, SPINDOC, CAMKK1, KIF1B, TMEM121B, MAPK8IP2, ARHGEF19, NTN3, FADS2, HSPA12A, NCAN, IGLV11-55, CRACD, ANKRD13B, UCHL1, FAT3, ZNF532,
DLGAP3, CCDC188, HDAC2, CENPV, SLC35E2B, CELSR2, NKAPD1, BCL7A, ACTG1P22, EN2, IGHVII-78-1, SOWAHA, GTF2IP4, FAM222A, ATG5, GDF11, LRRC56, HOXA10, TRIM44, SLC8A2, ABCC8, ADGRA2, FADS2B, BAHCC1, GNB1,
CNPY1, PIANP, DCHS1, PLCG1, GAREM2, EBF4, FOXI1, UTS2R, NREP, TSHZ1, RGS21, MAGEA9B, IPO9, MEGF8, KCNB2, NRXN2, PDIA2, EML1, CSRNP3, TUBA1A, RP11-555K2.2, HRH3, SCN8A, CCDC14, TBC1D16,
GNB3, LL0XNC01-240C2.1, RASSF6, RCBTB1, BACE1, CTD-2319I12.3, TSPOAP1, PDZRN3, SUGP2, BTBD17, ACAP3, NKX2-4, GAL3ST3, IGHVII-60-1, WSCD1, CTIF, RBM38, APBA2, RUNDC3A, HNRNPUL2-BSCL2, ZBTB12, SOCS7, UNC13A, CDH4, UBTF,
NT5DC2, PLEKHA6, CHRNB2, L1CAM, DIP2C, MCF2L, CEP170, FKBP9, TMEM178B, ADCY6, DGKI, MSTN, PARP1, PSD, CLPSL2, NMU, MAGED4B, RAB11FIP3, LRP4, MYEF2, TMEM132C, PLPPR4, PAFAH1B1, PTMS, ARHGEF25,
MAST2, GNAT3, LMAN1L, CLTCL1, TAS1R3, RUSC2, PKD2, DPY19L3, NEFH, HOXC6, LA16C-60H5.7, CBX2, USP41P, HOXA9, TNKS, RP11-382A20.3, LZTS2, AP2A2, PLEKHG4B, SH3GL2, SCRT1, HIP1, EBF3, TEAD1, TMEM179

Transcription factor: ARNT2 (aryl hydrocarbon receptor nuclear translocator 2)
